Charcot-Marie-Tooth disease axonal type 2X
Mus musculus, Alliance of Genome Resources disease annotations

A Charcot-Marie-Tooth disease type 2 that has material basis in homozygous or compound heterozygous mutation in the SPG11 gene on chromosome 15q21.

Identifier: DOID:0110176
Synonyms: Charcot-Marie-Tooth disease, autosomal recessive, type 2X; Charcot-Marie-Tooth disease, axonal, autosomal recessive, type 2X; CHARCOT-MARIE-TOOTH NEUROPATHY, TYPE 2X; CMT2X
Parent terms: is a Charcot-Marie-Tooth disease type 2; is a autosomal recessive disease
Evidence codes: IEA electronic annotation

Associated genes (1):
- Spg11 (SPG11, spatacsin vesicle trafficking associated): implicated via orthology, IEA based on SPG11 (Hsa)
